Transcription factor: ZNF385B (zinc finger protein 385B)
Species: Homo sapiens
Database: ChEA3 tissue library, circulatory
Content: genes co-expressed with the factor in samples of this tissue

Co-expressed genes (300):
NKD1, CACNA2D2, SLCO4C1, C4BPA, DUOX1, CLDN18, FCN3, LRRK2, GRHL2, PLCH1, CAPN8, AGR2, NEBL, RTKN2, CFTR, SLC34A2, ABCC8, DUOXA1, CXCL17, SFTPB, CEACAM6, AQP4, SCEL, SFTPA1, SFTPA2,
SDR16C5, SFTA3, SFTPC, CYP4A11, NKX2-1, WIF1, ATP13A4, ROS1, RP13-213K19.1, C1orf116, ADGRV1, AGR3, SFTPD, ITGB6, NAPSA, CPB2, PAICSP7, GPRIN2, DMBT1, CYP4Z1, RBMY1KP, SFTA2, PIGR, PGC, ALOX15B,
FOLR1, CYP4Z2P, MSLN, TMEM125, CYP2B7P, RP11-697E23.1, CYP4B1, PLA2G4F, LGI3, KRT4, AC000111.4, CRYGFP, AC007325.2, SLPI, MS4A15, NPNT, ACADL, AGTR2, PRR15L, RP1, FGG, MYO7B, WIPF2, CAPN13, BCAS2P3,
SCN1A, RASGRF1, AGER, CCNB1IP1P3, CHCHD2P5, CIMIP1, ESYT3, FMO5, MYL1, LRP2BP, RAMP3, ESRP2, IGHV3-76, RP11-639F1.3, C3orf36, AC062022.1, TMPRSS2, IGHJ1, CTSH, RP11-768G7.1, NDNF, DNAJC19P4, CTSE, TFCP2L1, RP11-287F9.1,
PKHD1L1, PEBP4, LRP2, FAM216B, CDH1, OR4G3P, DUOX2, RAB11FIP1, MALRD1, CHIA, MTND4P10, NOSTRIN, ZNF33BP1, AC084290.2, MEGF11, MLPH, CYP4A44P, CA4, DGKG, SYNE1, ANKRD20A3P, SLC6A14, CACNG4, MYH8, GGTLC1,
LAMP3, OR10C1, RP11-810H18.1, RP11-87N24.1, RPS24P14, VN1R71P, CAPN3, MUC15, PAQR5, P2RY1, FREM2, TMEM100, EMP2, OVCH2, RP1-321E8.4, TAF13P2, EPCAM, MTND6P8, RP11-472F19.1, LTK, PTPRG, BMP2KL, SCNN1B, RSU1P3, PHKBP2,
RP11-496D1.2, SLC5A8, OR5P1P, MTND3P1, SORT1, CCT8P1, RAB40A, HPGD, TPSG1, ARHGEF38, CCDC141, OR5P4P, PLEKHH2, SYT15, ESRP1, RP11-241F15.3, MAB21L4, RPS6P2, RP1-321E8.5, ACSM6, DNM3, A2M, CES1, ECEL1P2, CFAP221,
CTD-2593A12.2, LHFPL3, CPM, CDS1, CHD9, HOPX, MYH4, SMG1P3, AC011242.5, MAGI3, ENSAP1, COBLL1, AL137164.1, UPK3B, UBQLN3, CRB3P1, ENPP5, HRNR, LRRC31, FHDC1, KCNQ3, AP000705.8, SLC22A31, TBX4, RAB25,
AC005588.2, AMELX, CGN, BX004987.1, GRIA1, SLC6A20, PDE8B, SLC6A4, MST1L, RP11-301G23.1, MAL2, MTCO3P2, CDKL2, ADGRE4P, ANKRD20A5P, ATP8A1, SMAD2, RASAL2, OR4G1P, CPAMD8, MYO5B, SCNN1A, CLOCK, MYBPHL, BMS1P1,
RP11-504P24.3, SECISBP2L, SPATA6L, RPL31P20, MKLN1, GOLGA2P5, BMS1P2, ENOSF1, STXBP6, OR51A10P, AMZ1, RP11-1325J9.1, HEYL, ANKRD29, REDIC1, UHRF2P1, MON2, MUC1, PURA, GOLGA8N, SPARCL1, CCDC180, ITGA1, MAGI2, CFLAR,
FLRT3, ZNF670-ZNF695, MTND1P36, NDUFAF4P4, SNX18P3, CLDN4, NUDT16L2P, RP11-130N24.2, NEMP2, NOPCHAP1, SMAD6, MYO9A, PRODH, POLR1HASP, NBEAL1, INSYN2A, EXPH5, ZNF44, ZNF429, RP3-403A15.5, KIAA0825, GPX3, ERVW-1, AL354822.1, TIGD1,
MUCL3, MTRFR, RP11-689E3.2, TMEM182, KALRN, RP3-520B18.1, KANSL1L, KCNA5, AC006994.1, POF1B, VPS13D, ENO1P3, SERPINA10, ZNF280D, CC2D2B, CDKL5, LIMCH1, RAD17P1, ZNF471, SGO1P1, GPC4, SMG1P4, F2RL3, CAPS2, PEAK1
